negative regulation of long-term synaptic potentiation
Danio rerio, Gene Ontology annotations

Any process that stops, prevents or reduces the frequency, rate or extent of long-term synaptic potentiation.

Identifier: GO:1900272
Synonyms: down regulation of long-term synaptic potentiation; down-regulation of long-term synaptic potentiation; downregulation of long-term synaptic potentiation
Parent terms: is a negative regulation of biological process; is a regulation of long-term synaptic potentiation
Regulates: negatively regulates long-term synaptic potentiation
Aspect: biological process
Evidence codes: ISS sequence or structural similarity

Genes annotated directly (2):
- fxr1 (FMR1 autosomal homolog 1): involved in, ISS
- si:ch211-51h9.6 (si:ch211-51h9.6): involved in, ISS
